Organism: Mus musculus
Source: miEAA, miRTarBase mature

microRNAs (1):
mmu-miR-7b-5p

microRNA set: Hadh
